positive regulation of nitric-oxide synthase activity
Homo sapiens, Gene Ontology annotations

Any process that activates or increases the activity of the enzyme nitric-oxide synthase.

Identifier: GO:0051000
Synonyms: nitric-oxide synthase activator; NOS activator; positive regulation of NOS activity; up regulation of nitric-oxide synthase activity; up-regulation of nitric-oxide synthase activity; upregulation of nitric-oxide synthase activity
Parent terms: is a regulation of nitric-oxide synthase activity; is a positive regulation of oxidoreductase activity
Aspect: biological process
Evidence codes: IDA direct assay; IMP mutant phenotype; NAS non-traceable author statement

Genes annotated directly (3):
- ESR1 (estrogen receptor 1): involved in, IDA PMID:21937726
- GCH1 (GTP cyclohydrolase 1): involved in, IDA PMID:12176133; IDA PMID:15721862; IMP PMID:17717598
- INS (insulin): involved in, NAS PMID:12135947
